Organism: Mus musculus
Source: Mouse Genome Informatics, Mammalian Phenotype annotations of single-gene genotypes

Genes whose perturbation gives this phenotype (8):
- Eya1 (EYA transcriptional coactivator and phosphatase 1): Eya1<tm1Rilm>/Eya1<tm1Rilm> PMID:10471511
- Gata3 (GATA binding protein 3): Gata3<tm1.2Mbu>/Gata3<tm1.2Mbu> PMID:16319112
- Gdf11 (growth differentiation factor 11): Gdf11<tm1Sjl>/Gdf11<tm1Sjl> PMID:12729564
- Gdnf (glial cell line derived neurotrophic factor): Gdnf<tm1Bbd>/Gdnf<tm1Bbd> PMID:8657306; Gdnf<tm1Bbd>/Gdnf<+> PMID:8657306; Gdnf<tm2Bbd>/Gdnf<tm2Bbd> PMID:8657306; 3 more
- Gfra1 (glial cell line derived neurotrophic factor family receptor alpha 1): Gfra1<tm1Rosl>/Gfra1<tm1Rosl> PMID:9697851
- Lamc1 (laminin, gamma 1): Lamc1<tm1Umr>/Lamc1<tm1Umr> PMID:12015298
- Osr1 (odd-skipped related transcription factor 1): Osr1<tm1Jian>/Osr1<tm1Jian> PMID:16223478; Osr1<tm1Jian>/Osr1<tm1Jian> PMID:16790474
- Pax2 (paired box 2): Pax2<tm1Pgr>/Pax2<tm1Pgr> PMID:8575306

Phenotype: absent ureteric bud
absence of the epithelial swelling on the Wolffian duct that elongates to invade the adjacent metanephric mesenchyme
Identifier: MP:0010978
Synonyms: absent UB
Parent terms: is a abnormal ureteric bud morphology
